Organism: Homo sapiens
Source: ChEA3 tissue library, brain
Content: genes co-expressed with the factor in samples of this tissue

Co-expressed genes (300):
RP11-494K3.2 RP11-432M8.11 RP11-432M8.17 RP11-432M8.9 RP11-19N8.3 HCG4P3 KANK3 RP11-321E2.10 RP1-85D24.3 SLC38A5 RP11-321E2.13 OR1Q1 PCBP4 MBD3L3 RP11-432M8.13 ABI3 BOK SCGB2A1 MAF1 RP11-128A6.3 RP11-735A19.2 PRCD PLVAP TFF3 NDST1
TSC22D4 GJB1 THBS4 TRIM43 RNH1 RTEL1P1 ALPG NEUROD4 NDUFA5P10 FETUB FAM90A27P SRD5A3P1 BSG TRIM28 FAAH PLPP4 LDHD CLPTM1 PKDCC IGLV6-57 CCND3 PRAMEF12 RGCC COPE CTD-2224J9.7
C20orf202 AGT C1QC HLA-E CHADL TP53I11 APLNR RP11-554D14.4 AC004837.3 RP11-5P18.10 SLC49A3 KRT18P39 CTSF CD74 AC098828.3 F11 FOXD4L1 GJA4 SSH3 TREM2 HSPA2 CHRNA1 XKR7 NAPA ALDH4A1
CSRP1 RAB1B RP11-313I2.5 PGAM1 RP11-632K20.6 MTCYBP4 SUN2 APOBEC3H KLK6 SOX10 GSN LHPP PRAMEF14 TRIM43B RHOB THBS2 UBA1 ADAM15 ZBTB47 CRYAB CHRNA3 RNASE1 LPAR5 MBD3L5 ITM2C
CLEC9A STARD3 PRAMEF8 NR1H2 ANAPC2 GPRIN3 PRAMEF2 RASL12 ALDOA C1QA SMG5 CMTM5 AQP1 PRRC2A VWF APOD HCG4 DLL3 APOE OR2L5 SNN GAA SIRT2 APLP1 PNPLA6
EFHD1 PLEKHB1 CAPNS1 CD81 MAG H4C6 GPAA1 DPP7 RUSF1 IKBKG TRIM47 KLF16 ACADVL DBNDD2 CHST8 PAQR4 PAQR6 CTSD CDC42EP1 RAMP2 C1QB CYBA SEPTIN9 NCLN VSIR
VCX H2BC10 P2RX1 LRRC32 CDC42EP4 IRAK1 FA2H PPP1R14A GPRC5B RP11-325O24.5 RP11-757F18.3 USP5 WBP2 SMOX NAPRT MAL RILP DAPK3 HHATL ARF1 VARS1 ZFP57 ABHD17A NUCB1 CSPG4
PC OTOP3 GPS1 TMEM171 RPS6KA4 DYSF NOC2L ZFP36 MC1R TNS2 CLDN5 INTS1 PLD3 H2BC12 HLA-DRB1 RASD1 KCTD12 FADS2 GNAS PDZK1IP1 KLHDC3 CCDC85C CST3 MAP4 LAPTM5
RAMP1 CYP27A1 HPCAL1 SMARCD2 MMD2 RAMP3 DHRS13 RTKN PPAN-P2RY11 GKN2 PFKL FSCN1 MLF2 CARM1 IPO13 SGTA OGDH LLGL1 PTPA TTYH2 CLUH NDUFV1 TPD52L2 EIF4G1 TLX2
CERS2 KRABD5P1 GADD45B TFDP3 ARHGEF2 NTRK1 RAB5C SEMA3B ACTN3 RIC8A PDGFRB ELOVL1 TICAM1 TMEM259 RAVER1 ENDOU RNF167 CTD-2319I12.3 PLEKHG4 GRINA NDRG2 TGFBR3L HDAC5 EIF3C CNTN2
PTGDS GPR142 NEU4 TMCC2 RNF220 POPDC3 SHISA4 ARHGEF17 BTBD2 H3C10 NOL6 GNA12 ACTN4 GAL PSMD3 GPHA2 CAPN1 SLCO4A1 AC007325.2 ARHGAP39 ARHGAP4 ARFGAP1 PNPLA2 CCDC178 S100B
ARHGDIA KCNE5 ANKRD65 PKM CNTFR PADI2 ATXN2L PKN1 ABHD8 TMEM125 ALDH2 HAPLN2 SH3TC1 NACC1 TUBB4B SLC7A5 DMPK HNRNPL CDK16 KRTAP21-1 MT1M NPR1 FASN HSD17B4 MBD3L2

Transcription factor: HEYL (hes related family bHLH transcription factor with YRPW motif like)
